Organism: Mus musculus
Source: Enrichr library MGI Mammalian Phenotype Level 4 2024
Set type: genes associated with a phenotype
Resource: http://www.informatics.jax.org/

Genes (28):
Sema3e Als2 Gfra1 Slc18a3 Erbb4 Chat Efnb3 Musk Nkx2-9 Gdnf Gan Nrg1 Fbxo45 Chn1 Met Dync1h1 Alcam Sod1 Stmn2 Erbb2 Etv4 Top2b Ret Epha4 Isl2
Mapt Tardbp Slc5a7

Set: Abnormal Motor Neuron Innervation Pattern MP:0000940
